Lymphoma_Tome05_1333genes
Homo sapiens, GeneSigDB

SuppTable 4. Proliferation signature file

Tissue: Lymphoma
Study organism: Human
Platform: Custom cDNA Array
Source paper: PMID 16081686, SuppTable41

Genes (661):
AARS1, ABHD12, ABT1, ACO2, ACP1, ACTB, ACTG1, ACTL6A, ACTR2, ACY1, ADARB1, ADD3, ADSL, ADSS2, AIFM1, AIMP1, AK2, AKAP1, AKAP10, AKT1, AKT2, ANGPTL3, ANKRD17, ANP32A, AP1G2,
APEX1, APRT, ARHGAP11A, ARHGAP19, ARPC2, ARRDC2, ASF1A, ASPM, ASTE1, ATAD1, ATE1, ATF4, ATG12, ATIC, ATP2C1, ATP5F1B, ATP5MG, ATP5PF, ATP6V0B, AUP1, AURKA, AURKB, BAG1, BAG6, BAZ1B,
BAZ2B, BCAS2, BIRC5, BNIP1, BNIP2, BRCA1, BRCC3, BRD4, BRI3, BRPF3, BTK, BUB1, BUB3, BUD31, BZW1, BZW2, C11orf21, C1QBP, CAB39, CAD, CALM1, CALR, CAND1, CANX, CASP3,
CAT, CBFB, CBX5, CCDC14, CCDC86, CCN1, CCNA2, CCNB1, CCNC, CCNE1, CCNH, CCT3, CD164, CDC123, CDC16, CDC20, CDC25C, CDC37, CDC7, CDK1, CDK2, CDK4, CDK7, CDK9, CDKN3,
CDT1, CEBPZ, CENPA, CENPE, CENPF, CEP55, CETN3, CGGBP1, CHAF1A, CHEK1, CHID1, CHUK, CKAP2, CKS1B, CKS2, CLINT1, CLK3, CLPP, CMPK1, CNNM3, CNOT10, COASY, COG5, COPE, COPS4,
COPS5, COQ2, COXFA4, CPNE7, CRK, CS, CSE1L, CSNK1A1, CSNK1G2, CSNK2A1, CSNK2B, CSTF3, CTH, CTNNA3, CTPS1, CTR9, CWC15, CXCL2, CXCL5, CYB5B, CYCS, DAD1, DAP3, DAPP1, DARS1,
DBNL, DCK, DCLRE1C, DCXR, DDB1, DDT, DDX1, DECR1, DENR, DESI1, DGUOK, DHFR, DLL1, DMAC2L, DMXL1, DNA2, DNAI1, DNAJC7, DNMT1, DPF2, DPM2, DR1, DTL, DTYMK, DUT,
DVL2, E2F1, E2F3, E2F4, ECHDC1, EEF1B2, EEF1D, EGFL6, EI24, EIF1AX, EIF2B1, EIF2S2, EIF3B, EIF3E, EIF3H, EIF3K, EIF4E, EIF4G1, EIF4G2, EIF5, ELAC1, ELK1, ELMO1, ELOB, ENO1,
EP300, EPRS1, ERCC1, ERCC2, ERCC3, ERG28, ETNK1, EWSR1, EXO1, EXOC5, EXOSC5, F2RL2, FADD, FAF1, FAM216A, FAR1, FASTKD4, FBL, FEN1, FETUB, FEZ1, FGF11, FGF22, FH, FTSJ1,
FUBP1, G2E3, GAPDH, GARS1, GART, GHITM, GLO1, GLRX3, GLS, GMPS, GNAI3, GNB3, GNL2, GNL3, GON4L, GOT1, GOT2, GPHRB, GPI, GPKOW, GPSM2, GSK3A, GSPT1, GSS, GTF3C2,
GTF3C5, HADH, HADHB, HAUS6, HCFC1, HCLS1, HDAC1, HDAC2, HDAC3, HDGF, HERC4, HINT1, HJURP, HMBS, HMGA1, HMGB2, HMGN1, HMGN2, HMMR, HNRNPC, HPRT1, HRAS, HSP90AA1, HSPA5, HSPB7,
HSPBAP1, IFT81, IGBP1, IGFALS, IK, IKZF1, IL10RB, IL17C, IL17RA, IL37, ILF2, ILF3, IMPDH2, ING1, JPT1, KCNMB3, KDELR1, KDM1A, KEAP1, KHSRP, KIF11, KIF23, KLHL14, KPNB1, LAMTOR1,
LBR, LDHA, LILRA4, LMBRD1, LMNB1, LRR1, LRRC47, LSM2, LSM6, LTAP1, MAD2L1, MAD2L1BP, MAP3K7, MAPKAPK2, MARCHF7, MAT2A, MATR3, MAZ, MCM2, MCM4, MCM5, MCM7, MDH1, ME2, MELK,
MIF, MKI67, MLF2, MLH1, MLH3, MNAT1, MRPL11, MRPL19, MRPL43, MRPS10, MRPS22, MRPS28, MSH6, MTA1, MTFR2, MTHFD1, MTMR2, MTREX, MYBL2, MYO9B, NAA15, NAA50, NADK, NARF, NCAPG2,
NCAPH, NCAPH2, NCF2, NDUFA8, NDUFB7, NDUFC2, NDUFV2, NEIL3, NEK2, NELFE, NEMP1, NFKB1, NHP2, NME1, NMRK2, NOA1, NOL11, NOLC1, NOMO1, NOP2, NPM1, NPM3, NPTN, NR3C1, NRAS,
NSD2, NSMF, NTHL1, NTMT1, NUP153, NUP210, NUP50, NXPH1, ODC1, OPA1, OR2W1, OSGIN1, OTUB1, OXSR1, PA2G4, PAICS, PAIP2, PAK2, PARG, PARP1, PAX3, PBK, PBRM1, PCNA, PCOLCE2,
PDCD10, PDCD2, PDHB, PDS5A, PDXP, PES1, PFDN5, PGAM1, PGAP2, PGD, PHB2, PHF19, PIF1, PKMYT1, PKN1, PLA2G2E, PLK1, PLK4, PNP, POLA2, POLD2, POLE3, POLR1C, POLR2B, POLR3E,
PPAT, PPIB, PPIL3, PPM1D, PPM1G, PPP1CA, PPP1CC, PPP2CA, PPP2CB, PPP2R1A, PPP2R2A, PPP2R3B, PPP2R5D, PPP4C, PPP5C, PPP6C, PRDX4, PRELID1, PRKAB1, PRKAR1A, PRKCSH, PRKDC, PRMT1, PRP4K, PRPF19,
PRPF31, PRPF4, PRPS1, PRR11, PSMA7, PSMB4, PSME1, PSME3, PSMF1, PTBP1, PTPN22, PTPN9, RAB11A, RAB1B, RAB30, RAB6A, RABIF, RACK1, RAD1, RAD21, RAD23A, RAD23B, RAD54L, RAG1, RALGDS,
RALY, RAN, RANGRF, RAP1B, RBBP4, RBL1, RBM15B, RBM4B, RBM8A, RBPMS, RBX1, RCC1, RFC3, RFC4, RFXAP, RHEB, RHOA, RIOK2, RMI1, RNF115, RNF40, RPA1, RPA3, RPAIN, RPAP1,
RPE, RPL10, RPL11, RPL13, RPL21, RPL22, RPL27, RPL32, RPL37, RPL37A, RPL5, RPL8, RPLP0, RPLP1, RPLP2, RPP30, RPS12, RPS16, RPS18, RPS2, RPS20, RPS21, RPS25, RPS29, RPS3A,
RPS4X, RPS5, RPS6, RPS6KA6, RPS9, RPSA, RRM1, RRM2, RUVBL2, RYK, SAFB, SCYL1, SDHB, SEMA3B, SENP3, SEPTIN1, SET, SF3B4, SFPQ, SHMT2, SIN3A, SKP1, SLC25A3, SLC25A5, SLC6A16,
SMARCC2, SMN1, SNED1, SNRPA, SNRPG, SNW1, SNX10, SOCS1, SOSTDC1, SP3, SPATS2L, SPINK4, SRP14, SRP72, SRP9, SRPK1, SRSF7, SS18L2, SSBP1, SSR1, SSR3, SSR4, ST13, ST6GALNAC5, STAU2,
STK24, STK39, SULT1B1, SUMO1, SZRD1, TACC3, TAF1D, TBL2, TCERG1, TDG, TEKT2, TFAM, TGFB1, THOP1, TIMM44, TINAG, TK1, TM7SF3, TMEM109, TMEM121B, TMEM14A, TMEM41B, TMEM98, TNK2, TNRC6A,
TOP1, TOP2A, TOP3A, TOR1A, TOR1B, TOR2A, TPI1, TPT1, TRAF2, TRAP1, TRAPPC3, TRIM26, TSC2, TSG101, TTC5, TTI1, TTK, TUBA1B, TUBA4A, TUBG1, TUFM, TXN, UBA1, UBE2S, UBE3C,
UBN1, UGP2, UHRF1, ULBP2, UNG, UPP1, UQCRB, UQCRC1, UQCRC2, UROS, USP1, USP22, USP9X, VBP1, VCX, VPS35, VPS39, WASHC4, WDR5, WEE1, WSB1, XDH, XPO1, XRCC5, XRCC6,
YIF1B, YTHDC2, YWHAE, YWHAQ, YWHAZ, YY1, ZDHHC5, ZNF22, ZNF544, ZNF658, ZNF787
